# response to linoleic acid

Organism: Canis lupus familiaris
Source: Gene Ontology annotations
Aspect: biological process
Evidence codes: IEA electronic annotation

Any process that results in a change in state or activity of a cell or an organism (in terms of movement, secretion, enzyme production, gene expression, etc.) as a result of a linoleic acid stimulus.

Genes annotated directly (1):
- CD36 (CD36 molecule): involved in, IEA

Identifier: GO:0070543
Synonyms: response to linoleate
Parent terms: is a response to fatty acid
